Organism: Homo sapiens
Source: Enrichr library Elsevier Pathway Collection
Set type: genes taking part in a curated pathway
Resource: http://www.transgene.ru/disease-pathways/

Genes (39):
- MAP2K2 (mitogen-activated protein kinase kinase 2)
- RHOA (ras homolog family member A)
- MAPK3 (mitogen-activated protein kinase 3)
- CACNB2 (calcium voltage-gated channel auxiliary subunit beta 2)
- MYLK (myosin light chain kinase)
- CACNA1C (calcium voltage-gated channel subunit alpha1 C)
- TRPM8 (transient receptor potential cation channel subfamily M member 8)
- ANXA1 (annexin A1)
- RASGRF1 (Ras protein specific guanine nucleotide releasing factor 1)
- ACTA2 (actin alpha 2, smooth muscle)
- TRPM4 (transient receptor potential cation channel subfamily M member 4)
- PRKCD (protein kinase C delta)
- RAF1 (Raf-1 proto-oncogene, serine/threonine kinase)
- BRAF (B-Raf proto-oncogene, serine/threonine kinase)
- FOS (Fos proto-oncogene, AP-1 transcription factor subunit)
- MYC (MYC proto-oncogene, bHLH transcription factor)
- TRPM6 (transient receptor potential cation channel subfamily M member 6)
- CACNA2D1 (calcium voltage-gated channel auxiliary subunit alpha2delta 1)
- JUN (Jun proto-oncogene, AP-1 transcription factor subunit)
- RASGRP1 (RAS guanyl releasing protein 1)
- STAT5A (signal transducer and activator of transcription 5A)
- SRC (SRC proto-oncogene, non-receptor tyrosine kinase)
- PIK3CA (phosphatidylinositol-4,5-bisphosphate 3-kinase catalytic subunit alpha)
- JAK2 (Janus kinase 2)
- AKT1 (AKT serine/threonine kinase 1)
- TRPM7 (transient receptor potential cation channel subfamily M member 7)
- PTK2B (protein tyrosine kinase 2 beta)
- TPM1 (tropomyosin 1)
- ITPR1 (inositol 1,4,5-trisphosphate receptor type 1)
- ROCK1 (Rho associated coiled-coil containing protein kinase 1)
- MAP2K1 (mitogen-activated protein kinase kinase 1)
- TAGLN (transgelin)
- MTOR (mechanistic target of rapamycin kinase)
- PIK3R1 (phosphoinositide-3-kinase regulatory subunit 1)
- JAK1 (Janus kinase 1)
- STAT3 (signal transducer and activator of transcription 3)
- MAPK1 (mitogen-activated protein kinase 1)
- PDPK1 (3-phosphoinositide dependent protein kinase 1)
- MYOCD (myocardin)

Gene list: TRPM4/6/7/8 Signaling in Arterial Hypertension (Hypothesis)
